# phosphate ion transport (GO:0006817)

Organism: Caenorhabditis elegans
Source: WormEnrichr library Coexpression Predicted GO Biological Process 2018
Set type: genes predicted for the term from their co-expression with genes already linked to it

Genes (200):
C55C3.4, snf-9, nkb-2, snf-10, aman-3, gcy-12, C27D6.11, tag-344, hecw-1, T21G5.1, ant-1.3, W03G9.5, twk-37, mps-3, ZK354.2, wht-6, tag-191, Y47G6A.13, C06A8.6, spe-6, spe-10, cbs-2, B0524.2, Y43C5B.2, marc-1,
F36H12.9, W06F12.3, spe-55, D2024.1, D2045.5, spe-12, F53C3.1, C14A4.13, F59A6.4, mctp-1, F41G3.5, clp-6, cpb-1, wht-8, T05C12.1, ZC581.7, ttbk-2.2, his-70, scrm-6, F17E9.3, cyn-2, C02G6.2, snf-2, F26A1.3, C27A7.5,
F33D11.7, ZC581.2, marc-2, Y106G6E.1, C18H7.4, kin-24, ZK354.6, mib-1, elo-7, scrm-8, anp-1, K07A3.3, rnh-1.1, ant-1.4, cysl-4, C25A8.5, rpn-6.2, C49C8.1, clp-3, Y69F12A.1, F26A1.4, Y116A8C.24, F23C8.7, spe-41, R13H9.6,
W01B6.5, T15B12.2, tag-314, Y71F9AL.2, spe-19, C10G11.8, Y92H12A.2, glo-4, scrm-7, Y69E1A.3, C35E7.10, Y65B4A.9, scrm-5, ncr-2, ttbk-2.1, M05D6.1, frk-1, F21F3.2, sulp-6, gsp-3, F38E1.3, T19D12.5, catp-7, msp-77, fog-3,
catp-4, T11F8.4, T25B9.5, kin-26, acdh-8, acl-13, T25B9.4, spe-15, F26E4.5, F23C8.8, glct-6, C09D4.3, F59A3.8, ZK622.1, bckd-1B, C34B2.3, T05A7.6, C50F4.10, R11E3.1, snf-5, B0207.7, R10D12.10, alg-4, W03A5.1, K09B11.5,
K09E4.1, kmo-2, ZK945.8, C03C10.2, bre-3, F56F4.3, C05C12.1, B0218.5, elo-8, gskl-2, ZK507.1, gsp-4, spe-8, C14C10.1, T06C10.3, ttbk-8.1, snf-7, ZK970.8, F57B9.8, T09B4.7, F25F2.1, uggt-2, K11C4.1, cdc-25.4, cpb-2,
F22B3.8, msp-38, kin-21, cnnm-5, aqp-3, Y106G6D.4, glna-3, kin-5, cyc-2.2, vglu-2, spe-17, C56A3.8, Y39G8C.2, W02B12.12, spe-21, gcy-2, C55B7.10, ZK507.3, ZK596.2, Y71G12B.27, ttbk-8.2, F37A4.5, wht-4, M7.7, C08F8.6,
F35C11.3, fis-1, R05H5.4, abt-5, dhhc-12, zipt-17, H05L14.1, C28A5.6, K06H7.8, C27D8.1, abt-1, nape-2, wht-5, Y52D5A.2, pck-3, F32B4.2, fer-1, spe-4, alg-3, ZK666.8, C28F5.4, ZK1251.3, Y38H8A.4, T05F1.8, C33F10.12
